Organism: Homo sapiens
Source: Harmonizome dataset Pathway Commons Protein-Protein Interactions
Set type: interacting protein
Association: protein-protein associations from low-throughput or high-throughput protein-protein interaction data
Measurement: association by data aggregation

Genes (249):
GLRX3 GFUS TP53I3 CAPG ILF3 ACTB FANCD2 COPB2 SCP2 MYO6 PLCD3 RACK1 AP3S1 PLS1 COPS6 ZW10 ACTN1 ASAH1 PRDX1 PDCD6 SERBP1 VSNL1 ATP6V1H BABAM2 FIG4
CAPZA1 RCN1 PFKP XPO7 IQGAP2 GAPDH BZW2 KPNB1 EZR MX1 TTC39B SPTAN1 GMPS GLMN FNTB XPO1 PFKFB2 HMGB1 FBXO6 TALDO1 MYL12B CHMP4A SRP72 VPS35 RCC2
CDK1 TPT1 ARRB1 UBQLN1 DCTN2 FLNC LDHA PFKM PDIA3 TMPO RAB10 EPB41L2 MVB12A UBC SEPTIN7 STAT1 BZW1 BAG6 PFKL TAGLN2 MINPP1 PTER OXSR1 COPS4 DNAAF5
UBE2O DSTN ARF1 SNX2 C11orf58 AP1B1 LRRK2 FLNB DRG1 ARFGEF2 MYL6B TKFC SMG1 COPA AGR2 ACTA2 CCDC22 XPO5 HUWE1 APP PPIB ATP6V1B2 VAC14 COPS8 ST13P4
FUBP1 ANXA7 KLC4 RAB11A MAPK3 TLN1 CUL2 CDK2 TPM3 SET CUL3 PCNA PTPN11 CAPZB TRIM28 COPG2 SEPTIN2 PRKCA MYH14 PLIN3 NCKAP1 SEPTIN9 RAB5C BPNT1 NTPCR
PLA2G4A ARHGDIB CES2 ANXA11 STAT3 ACSL4 CLTA IPO4 COPS7A CAPZA2 WDR11 DNM2 SGTA MROH1 MYL6 DCK COPS2 IDH1 NADSYN1 ALYREF AIMP1 UBA1 LGALS4 OLA1 PHGDH
PAICS RAB11B COPB1 ACTG1 PYGB NAP1L1 ELAVL1 PRPS2 CBS GPN1 ANPEP SEC23A RAD51D COPG1 NEDD4 COASY ARHGAP1 KNTC1 CUL4A ARCN1 GPA33 PCBP1 COG1 UNC45A ACSS2
ANXA2 DTYMK G6PD UBXN1 MAP7 SERPINB6 STRN3 RSU1 SERPINB1 ENO1 ENO2 CFL1 FASN IQGAP1 ACACA MYO1E LTN1 ELMO1 CYFIP1 OSBP TNPO1 COG6 EHD1 ECPAS CD9
PPIA COPS7B RAB5B CAND1 SRP14 GDI1 RAN LAP3 COG4 COPZ1 ESYT1 SUPT16H PLEK2 CLTCL1 SRP68 SPTBN1 FANCI MYO1F XPOT MSN CLTC PKM CASP3 MAPK8 KIF5B
MYH11 EXOC4 FLNA DYNC1H1 NPM1 IQGAP3 IPO5 RAB7A LASP1 PIP4K2C PAN2 RAC2 PRKDC GNE STARD10 MYO1C PPP2R1A COPS5 MYO1B MYH9 RAC1 PDXK COPS3 CSE1L

Gene set: EFHD2
EF-hand domain family, member D2.  (NCBI Entrez Gene Database, 79180)
Link: http://www.ncbi.nlm.nih.gov/gene/79180
